microRNA set: transcription by RNA polymerase I (GO:0006360)
Species: Rattus norvegicus
Database: miEAA, GO Annotations indirect mature

microRNAs (1):
- rno-miR-182
